# hydroxypyruvate isomerase activity

Organism: Caenorhabditis elegans
Source: Gene Ontology annotations
Aspect: molecular function
Evidence codes: IBA biological aspect of ancestor; IEA electronic annotation

Catalysis of the reaction: 3-hydroxypyruvate = 2-hydroxy-3-oxopropanoate.

Genes annotated directly (1):
- C05D11.5 (Putative hydroxypyruvate isomerase): enables, IEA; IBA

Identifier: GO:0008903
Parent terms: is a intramolecular oxidoreductase activity, interconverting aldoses and ketoses
